TG(22:0/22:6(4Z,7Z,10Z,13Z,16Z,19Z)/20:4(8Z,11Z,14Z,17Z))
Homo sapiens, Harmonizome dataset HMDB Metabolites of Enzymes

Link: http://www.hmdb.ca/metabolites/HMDB46976
Set type: metabolite
Association: protein-metabolite associations by manual literature curation
Measurement: association by literature curation

Genes (34):
- APOA1 (apolipoprotein A1)
- APOA4 (apolipoprotein A4)
- APOA5 (apolipoprotein A5)
- APOB (apolipoprotein B)
- APOC3 (apolipoprotein C3)
- APOE (apolipoprotein E)
- CD36 (CD36 molecule (CD36 blood group))
- CEL (carboxyl ester lipase)
- CES1 (carboxylesterase 1)
- CETP (cholesteryl ester transfer protein)
- CPT1A (carnitine palmitoyltransferase 1A)
- CPT1B (carnitine palmitoyltransferase 1B)
- CPT2 (carnitine palmitoyltransferase 2)
- DGAT1 (diacylglycerol O-acyltransferase 1)
- DGAT2 (diacylglycerol O-acyltransferase 2)
- LIPA (lipase A, lysosomal acid type)
- LIPC (lipase C, hepatic type)
- LIPE (lipase E, hormone sensitive type)
- LIPF (lipase F, gastric type)
- LIPG (lipase G, endothelial type)
- LPL (lipoprotein lipase)
- MGLL (monoglyceride lipase)
- MOGAT1 (monoacylglycerol O-acyltransferase 1)
- MOGAT2 (monoacylglycerol O-acyltransferase 2)
- MOGAT3 (monoacylglycerol O-acyltransferase 3)
- MTTP (microsomal triglyceride transfer protein)
- P4HB (prolyl 4-hydroxylase subunit beta)
- PLB1 (phospholipase B1)
- PNLIP (pancreatic lipase)
- PNLIPRP1 (pancreatic lipase related protein 1)
- PNLIPRP2 (pancreatic lipase related protein 2 (gene/pseudogene))
- PNPLA3 (patatin like domain 3, 1-acylglycerol-3-phosphate O-acyltransferase)
- PNPLA4 (patatin like domain 4, phospholipase and triacylglycerol lipase)
- SLC27A1 (solute carrier family 27 member 1)
